symbiont-mediated suppression of host innate immune response
Mus musculus, Gene Ontology annotations

A process in which a symbiont inhibits or disrupts the normal execution of the innate immune response of the host organism, the host's first line of defense against infection. The host is defined as the larger of the organisms involved in a symbiotic interaction.

Identifier: GO:0052170
Synonyms: down regulation by symbiont of host innate immunity; down-regulation by symbiont of host innate immunity; downregulation by symbiont of host innate immunity; negative regulation by symbiont of host innate immune response; negative regulation by symbiont of host innate immunity; negative regulation of host innate immune response
Parent terms: is a symbiont-mediated perturbation of host innate immune response; is a symbiont-mediated suppression of host immune response
Child terms with annotated genes: symbiont-mediated suppression of host pathogen-associated molecular pattern receptor signaling pathway (1)
Aspect: biological process
Evidence codes: ISO sequence orthology

Genes annotated directly (1):
- Cul5 (cullin 5): acts upstream of or within, ISO

Further genes annotated to more specific terms (1):
- Frk (fyn-related kinase)
